Organism: Homo sapiens
Source: miEAA, NPInter mature

microRNAs (22):
hsa-miR-325, hsa-miR-199b-3p, hsa-miR-374b-3p, hsa-miR-581, hsa-miR-502-3p, hsa-miR-4307, hsa-miR-1244, hsa-miR-2113, hsa-miR-24-2-5p, hsa-miR-1825, hsa-miR-129-2-3p, hsa-miR-153-3p, hsa-miR-4328, hsa-miR-199a-3p, hsa-miR-4284, hsa-miR-599, hsa-miR-3129-5p, hsa-miR-3189-3p, hsa-miR-140-3p, hsa-miR-4290, hsa-miR-212-3p, hsa-miR-139-3p

microRNA set: TRIM71
